Organism: Macaca mulatta
Source: Gene Ontology annotations
Aspect: biological process
Evidence codes: IEA electronic annotation

Genes annotated directly (1):
- IL17F (interleukin 17F): involved in, IEA

Further genes annotated to more specific terms (11):
- TLR9 (toll like receptor 9)
- IL1B (interleukin 1 beta)
- RIGI (RNA sensor RIG-I)
- PAEP (progestagen associated endometrial protein)
- CARD9 (caspase recruitment domain family member 9)
- IL23A (interleukin 23 subunit alpha)
- ISL1 (ISL LIM homeobox 1)
- IL17D (interleukin 17D)
- IL18 (interleukin 18)
- IL12B (interleukin 12B)
- CD84 (CD84 molecule)

GO term: regulation of granulocyte macrophage colony-stimulating factor production
Any process that modulates the frequency, rate, or extent of granulocyte macrophage colony-stimulating factor production.
Identifier: GO:0032645
Synonyms: regulation of GM-CSF production; regulation of granulocyte macrophage colony stimulating factor production
Parent terms: is a regulation of cytokine production; is a regulation of protein metabolic process
Regulates: regulates granulocyte macrophage colony-stimulating factor production
Child terms with annotated genes: negative regulation of granulocyte macrophage colony-stimulating factor production (1); positive regulation of granulocyte macrophage colony-stimulating factor production (10)
